Phenotype: abnormal circulating ketone body level
Species: Mus musculus
Database: Mouse Genome Informatics, Mammalian Phenotype annotations of single-gene genotypes
Description: aberrant amount of acetoacetate, 3-hydroxybutyrate (beta-hydroxybutyrate) and/or acetone in the blood, which are produced by fatty acid and carbohydrate metabolism and seen in conditions such as starvation and diabetes mellitus
Identifier: MP:0003457
Parent terms: is a abnormal lipid homeostasis; is a abnormal blood homeostasis
Child terms with annotated genes: increased circulating ketone body level (36); decreased circulating ketone body level (15)

Genes whose perturbation gives this phenotype (4):
- Hmgcs2 (3-hydroxy-3-methylglutaryl-Coenzyme A synthase 2): Hmgcs2<em1(IMPC)Tcp>/Hmgcs2<+> PMID:35421611
- Klb (klotho beta): Klb<tm1.1Akha>/Klb<tm1.1Akha> PMID:23209629
- Plin1 (perilipin 1): Plin1<tm1Chan>/Plin1<tm1Chan> PMID:11101849
- Ppara (peroxisome proliferator activated receptor alpha): Ppara<tm1Gonz>/Ppara<tm1Gonz> PMID:10377439

Further genes annotated to more specific terms (48):
- Gpam (glycerol-3-phosphate acyltransferase, mitochondrial)
- Adcyap1 (adenylate cyclase activating polypeptide 1)
- Slc2a4 (solute carrier family 2 (facilitated glucose transporter), member 4)
- Pygl (liver glycogen phosphorylase)
- Mgll (monoglyceride lipase)
- Cnot6l (CCR4-NOT transcription complex, subunit 6-like)
- Ins2 (insulin II)
- Hadh (hydroxyacyl-Coenzyme A dehydrogenase)
- Apoc3 (apolipoprotein C-III)
- Arrdc3 (arrestin domain containing 3)
- Sod2 (superoxide dismutase 2, mitochondrial)
- Cidec (cell death-inducing DFFA-like effector c)
- Cltrn (collectrin, amino acid transport regulator)
- Pnpla7 (patatin-like phospholipase domain containing 7)
- Acacb (acetyl-Coenzyme A carboxylase beta)
- Epm2a (epilepsy, progressive myoclonic epilepsy, type 2 gene alpha)
- Pex11a (peroxisomal biogenesis factor 11 alpha)
- Glis3 (GLIS family zinc finger 3)
- Pptc7 (PTC7 protein phosphatase homolog)
- Srebf1 (sterol regulatory element binding transcription factor 1)
- Pck1 (phosphoenolpyruvate carboxykinase 1, cytosolic)
- Bcat2 (branched chain aminotransferase 2, mitochondrial)
- Cd36 (CD36 molecule)
- Rgs16 (regulator of G-protein signaling 16)
- Lmna (lamin A)
- Phkb (phosphorylase kinase beta)
- Oxct1 (3-oxoacid CoA transferase 1)
- Fgf21 (fibroblast growth factor 21)
- Txnip (thioredoxin interacting protein)
- Klf15 (Kruppel-like transcription factor 15)
- Edn2 (endothelin 2)
- Mirc36
- Lepr (leptin receptor)
- skimp
- Agrp (agouti related neuropeptide)
- Mpc2 (mitochondrial pyruvate carrier 2)
- Bag3 (BCL2-associated athanogene 3)
- Sox17 (SRY (sex determining region Y)-box 17)
- Scd1 (stearoyl-Coenzyme A desaturase 1)
- Ncor1 (nuclear receptor co-repressor 1)
- Zbtb20 (zinc finger and BTB domain containing 20)
- Hnf4a (hepatic nuclear factor 4, alpha)
- Pdk4 (pyruvate dehydrogenase kinase, isoenzyme 4)
- Slc27a5 (solute carrier family 27 (fatty acid transporter), member 5)
- Tnks (tankyrase, TRF1-interacting ankyrin-related ADP-ribose polymerase)
- Ffar3 (free fatty acid receptor 3)
- Acot13 (acyl-CoA thioesterase 13)
- C1ql4 (complement component 1, q subcomponent-like 4)
